# establishment of protein localization

Organism: Drosophila melanogaster
Source: Gene Ontology annotations
Aspect: biological process
Further genes annotated only to more specific terms: 424
Evidence codes: IBA biological aspect of ancestor; IMP mutant phenotype; ISS sequence or structural similarity; TAS traceable author statement

The directed movement of a protein to a specific location.

Genes annotated directly (7):
- frtz (fritz): involved in, IBA
- GluRIIC (Glutamate receptor IIC): involved in, IMP PMID:14960613
- pk (prickle): involved in, TAS PMID:12414186
- l(2)gl (lethal (2) giant larvae): involved in, IMP PMID:11117747
- Rho1 (Rho1): involved in, IMP PMID:16174742
- CG34404 (uncharacterized protein): involved in, ISS
- Rok (Rho kinase): involved in, IMP PMID:16174742

Identifier: GO:0045184
Synonyms: establishment of protein localisation; protein positioning; protein recruitment
Parent terms: is a establishment of localization
Child terms with annotated genes: protein targeting (78); protein transport (349); establishment of protein localization to extracellular region (48); establishment of protein localization to organelle (178); establishment of protein localization to membrane (121)
